cytoplasmic U snRNP body
Caenorhabditis elegans, Gene Ontology annotations

A focus in the cytoplasm that contains uridine-rich small nuclear ribonucleoproteins (U snRNPs) and essential snRNP assembly factors. These U bodies are invariably found in association with P bodies.

Identifier: GO:0071254
Synonyms: U body; U-body
Parent terms: is a cytoplasmic ribonucleoprotein granule
Aspect: cellular component
Evidence codes: IBA biological aspect of ancestor

Genes annotated directly (1):
- K07A1.15 (Sm domain-containing protein): is active in, IBA
